hereditary nonpolyposis colorectal cancer type 6
Homo sapiens, Alliance of Genome Resources disease annotations

A Lynch syndrome that has material basis in heterozygous mutation in the TGFBR2 gene on chromosome 3p22.

Identifier: DOID:0070273
Synonyms: hereditary nonpolyposis colon cancer type 6; HNPCC6
Parent terms: is a Lynch syndrome
Evidence codes: IAGP association of genotype and phenotype

Associated genes (1):
- TGFBR2 (transforming growth factor beta receptor 2): implicated, IAGP
